Relations of Homo sapiens CBLN4 in curated interaction databases, through Pathway Commons

CBLN4 interacts with ADAM11 (IntAct/BioGRID) [PMID 28514442]; ADAM9 (BioGRID) [PMID 33961781]; ADAMTS7 (BioGRID) [PMID 33961781]; ADGRG1 (BioGRID) [PMID 33961781]; AGRN (BioGRID) [PMID 33961781]; ANKRD46 (BioGRID) [PMID 33961781]; APP (BioGRID) [PMID 33961781]; ART5 (BioGRID) [PMID 33961781]; ATG16L1 (BioGRID) [PMID 30196744]; AURKB (BioGRID) [PMID 31586073]; B4GALT3 (BioGRID) [PMID 33961781]; BDNF (BioGRID) [PMID 33961781]; BMP1 (BioGRID) [PMID 33961781]; BMP4 (BioGRID) [PMID 33961781]; C1QL1 (IntAct/BioGRID) [PMID 28514442, 33961781]; C1QL4 (IntAct/BioGRID) [PMID 28514442, 33961781]; CACNA2D2 (BioGRID) [PMID 33961781]; CBLN3 (HPRD) [PMID 17030622]; CELSR2 (BioGRID) [PMID 33961781]; CEMIP (BioGRID) [PMID 33961781]; CEMIP2 (BioGRID) [PMID 33961781]; CERCAM (BioGRID) [PMID 33961781]; CHRNA5 (BioGRID) [PMID 33961781]; CHST12 (BioGRID) [PMID 33961781]; CHST14 (BioGRID) [PMID 33961781].
CBLN4 interacts with CLSTN3 (BioGRID) [PMID 33961781]; CNTNAP3 (BioGRID) [PMID 33961781]; CNTNAP3B (BioGRID) [PMID 33961781]; COL6A2 (BioGRID) [PMID 33961781]; CRLF1 (BioGRID) [PMID 33961781]; CSPG4 (BioGRID) [PMID 33961781]; CTHRC1 (BioGRID) [PMID 33961781]; DAG1 (BioGRID) [PMID 33961781]; DHFR2 (IntAct/BioGRID) [PMID 28514442, 33961781]; EDEM3 (BioGRID) [PMID 33961781]; ENTPD6 (BioGRID) [PMID 33961781]; FBXO2 (IntAct/BioGRID) [PMID 28514442, 33961781]; FGFR3 (BioGRID) [PMID 33961781]; FGFR4 (BioGRID) [PMID 33961781]; FRAS1 (BioGRID) [PMID 33961781]; GALNS (BioGRID) [PMID 33961781]; GALNT18 (BioGRID) [PMID 33961781]; GNB2 (IntAct/BioGRID) [PMID 28514442]; GNPTG (BioGRID) [PMID 33961781]; GTF2F2 (IntAct/BioGRID) [PMID 28514442, 33961781]; GUSB (BioGRID) [PMID 33961781]; HESX1 (BioGRID) [PMID 33961781]; HLA-F (BioGRID) [PMID 33961781]; HS3ST1 (BioGRID) [PMID 33961781]; HSF1 (BioGRID) [PMID 36339263].
CBLN4 interacts with HSPA13 (BioGRID) [PMID 33961781]; IDUA (BioGRID) [PMID 33961781]; IGSF9 (BioGRID) [PMID 33961781]; IL17RA (BioGRID) [PMID 33961781]; ITGA2 (BioGRID) [PMID 33961781]; ITGA7 (BioGRID) [PMID 33961781]; L1CAM (BioGRID) [PMID 33961781]; LAMA5 (BioGRID) [PMID 33961781]; LAMB2 (BioGRID) [PMID 33961781]; LIPA (BioGRID) [PMID 33961781]; LRIF1 (IntAct/BioGRID) [PMID 28514442]; LRP6 (BioGRID) [PMID 33961781]; MAN1A1 (BioGRID) [PMID 33961781]; MAN2A2 (BioGRID) [PMID 33961781]; MAN2B2 (BioGRID) [PMID 33961781]; MEGF8 (BioGRID) [PMID 33961781]; MELTF (BioGRID) [PMID 33961781]; METRNL (BioGRID) [PMID 33961781]; MGRN1 (BioGRID) [PMID 33961781]; MSLN (BioGRID) [PMID 33961781]; MYCN (BioGRID) [PMID 35013218]; NAGA (BioGRID) [PMID 33961781]; NAGLU (BioGRID) [PMID 33961781]; NCLN (BioGRID) [PMID 33961781]; NDUFAF2 (IntAct/BioGRID) [PMID 28514442, 33961781].
CBLN4 interacts with NEO1 (BioGRID) [PMID 33961781]; NKIRAS1 (IntAct/BioGRID) [PMID 28514442, 33961781]; NKIRAS2 (IntAct/BioGRID) [PMID 28514442, 33961781]; NOMO1 (BioGRID) [PMID 33961781]; NOMO3 (BioGRID) [PMID 33961781]; NRXN3 (IntAct/BioGRID) [PMID 28514442, 33961781]; OAF (BioGRID) [PMID 33961781]; OLFM2 (BioGRID) [PMID 33961781]; OS9 (BioGRID) [PMID 33961781]; P3H3 (BioGRID) [PMID 33961781]; P3H4 (BioGRID) [PMID 33961781]; P4HTM (BioGRID) [PMID 33961781]; PAM (BioGRID) [PMID 33961781]; PBXIP1 (BioGRID) [PMID 33961781]; PCDH1 (BioGRID) [PMID 33961781]; PCSK6 (BioGRID) [PMID 33961781]; PCSK9 (BioGRID) [PMID 33961781]; PDGFRL (BioGRID) [PMID 33961781]; PDIA4 (BioGRID) [PMID 33961781]; PLOD2 (BioGRID) [PMID 33961781]; PLXNA1 (BioGRID) [PMID 33961781]; PLXNA3 (BioGRID) [PMID 33961781]; PLXNB2 (BioGRID) [PMID 33961781]; POGLUT2 (BioGRID) [PMID 33961781]; POGLUT3 (BioGRID) [PMID 33961781].
CBLN4 interacts with PRKN (BioGRID) [PMID 35256949]; PTPRK (BioGRID) [PMID 33961781]; PTPRU (BioGRID) [PMID 33961781]; PVR (BioGRID) [PMID 33961781]; SAR1B (BioGRID) [PMID 33961781]; SEL1L (BioGRID) [PMID 33961781]; SEMA3B (BioGRID) [PMID 33961781]; SEMA3C (BioGRID) [PMID 33961781]; SEMA4G (BioGRID) [PMID 33961781]; SEMA6B (BioGRID) [PMID 33961781]; SEZ6L2 (BioGRID) [PMID 33961781]; SIL1 (BioGRID) [PMID 33961781]; SKP1 (BioGRID) [PMID 33961781]; SLC5A11 (BioGRID) [PMID 33961781]; SLCO1A2 (BioGRID) [PMID 33961781]; SNAI1 (BioGRID) [PMID 29331416]; SORL1 (BioGRID) [PMID 33961781]; SRPK2 (IntAct/BioGRID) [PMID 23602568]; SUN2 (BioGRID) [PMID 33961781]; TMEM132A (BioGRID) [PMID 33961781]; TMEM59 (BioGRID) [PMID 33961781]; TOPBP1 (IntAct/BioGRID) [PMID 28514442, 33961781]; TOR1B (BioGRID) [PMID 33961781]; TTC13 (BioGRID) [PMID 33961781]; TTC17 (BioGRID) [PMID 33961781].
CBLN4 interacts with UBB (BioGRID) [PMID 33961781].